Transcription factor: STAT5A (signal transducer and activator of transcription 5A)
Species: Homo sapiens
Database: ChEA3, ARCHS4 co-expression library
Content: the 300 genes whose expression follows the factor's most closely across public RNA-seq samples

Co-expressed genes (300):
TRAF1, NFKB2, STAT5B, MYO1G, KDM6B, TNIP1, PIM1, UNC13D, LCP2, FAM78A, SPN, FERMT3, FMNL1, TNFRSF1B, LGALS9, HLA-A, RAC2, GRK2, DOCK2, SBNO2, RIN3, LCP1, EHD1, TAP1, ARHGAP4,
STAT6, PIM3, ELF4, HCLS1, RHOG, GMIP, TNFRSF14, ARHGEF2, MSN, LAPTM5, BATF, ARHGAP30, RASSF5, PTPN6, PPP1R18, CSK, TGFB1, IRF5, IKZF1, FNBP1, SMAP2, MYO9B, NRROS, NFE2, CYBA,
SLC43A3, LILRB2, ARHGAP45, ADGRE5, GNA15, GPSM3, HLA-B, PTK2B, MAN2B1, SIPA1, WAS, ARHGEF1, STK10, RASAL3, TMC6, CYTH1, SLAMF1, EML3, GBP2, LSP1, ARAP1, PARVG, ITGB2, SOCS3, TYK2,
PPP6R1, HLA-E, CBFA2T3, OGFR, LYN, EFHD2, CD7, GRAMD1A, TAP2, HDAC7, PFKFB3, LIMD2, CORO1A, VASP, WIPF1, HCK, BTK, RELB, CARMIL2, AKNA, PGGHG, SPI1, NOP53, FBRS, IL10RA,
ICAM3, PHF19, PML, CD53, PIK3CD, SUN2, DOK3, ADCY7, RNF19B, SH3BP1, CYTH4, CCDC88B, STK40, ARRB2, ADAM8, PLCB2, PSD4, EHBP1L1, USP20, SLAMF7, MLLT6, PILRA, VAV1, CD37, TMC8,
RPS6KA1, GATA1, ACAP1, OSCAR, MFNG, KCNAB2, TCIRG1, DEF6, NCF4, CD274, GPR132, FAM117A, IL4R, MED15, FURIN, S1PR4, LYL1, NCF2, PARP10, NCKAP1L, INSIG1, NBEAL2, PPM1F, TRIM25, PLEKHO2,
INPP5D, DPP7, DOCK8, RAPGEF1, APOL3, BCL3, CISH, TALDO1, GNAI2, RCSD1, MGAT1, STXBP2, KLF13, SHKBP1, GRK6, NADK, MX2, CTSZ, DNM2, UBALD2, HIRA, PBX2, SASH3, EMILIN2, CHST11,
TICAM1, CD40, UBA7, LILRB3, MOB3A, PRKCD, DENND4B, KCNN4, TNFSF14, RAB35, AMPD3, ABCA7, ABCB10P4, NCF1C, APBB1IP, RASGRP2, TYMP, ARID5A, FGR, SELL, LMO2, MAPKAPK2, MAN2A2, ISY1-RAB43, CMTR1,
SLC15A3, FLI1, CD48, IRF4, PRAME, PKN1, RAVER1, NUP210, ATP2A3, HLX, SYK, TMEM259, ELL, TYROBP, STAT3, PLEK, CARD11, FGD3, CRTC2, ICAM1, DCAF15, PLEKHO1, CTSS, CLASRP, CFP,
ZDHHC18, LRCH4, R3HDM4, PIK3R5, MYO1F, RFTN1, OAS2, LENG8, ARHGAP25, CCR5, TLN1, SF1, TSPAN32, XPO6, IRF7, CREG1, AP5B1, PPTC7, LITAF, DOK1, IL16, IL1RN, MCL1, CD4, RARA,
IL27, MPP1, CYTIP, KCNH2, MACROH2A1, RGS14, SLC6A6, NUP214, MAP3K11, TBC1D10C, TLR8, PICALM, STX11, LY75, ADGRE2, ARHGAP27, WDTC1, MDFIC, RPL23AP42, HLA-DRB1, GSDMD, UNC93B1, ANXA11, IRF1, FES,
IL27RA, P2RY8, HLA-C, PPP1R9B, CCND3, TNFAIP8, GIMAP1-GIMAP5, GYPC, SECTM1, NCF1, CCDC69, SIGLEC1, ADAMTSL4, GMFG, CD68, PARP12, CLCN7, SEMA4D, CORO7, ESYT1, LDB1, EPSTI1, TRAF3, PTPN1, ERAP1
